# PMC4636226-pone.0141171.s004.xls-Genes UP mRNA-Unnamed 32

Organism: Homo sapiens
Source: Enrichr library Rummagene signatures
Set type: gene sets mined from supplementary tables of open-access papers
Resource: https://rummagene.com/

Labelled up (308):
COA3 THEM4 VPS72 HDDC3 PKIA TBCD CRLS1 DALRD3 ZNF638 TRMT2A ARFRP1 RAC2 ACTR3 IPO7 COPB2 DNAJA3 AAMP SLC25A11 RIC8A OXNAD1 DYNC1I2 CFAP298 XRCC1 PARP4 ICAM2
STK16 DPP4 CBX1 RAB10 RUVBL1 IMMT ERAP1 CISH UGP2 DCXR NEK7 AKR7A3 CD3G NOSIP EPHX2 RPA2 TMEM14EP BZW2 GIMAP6 ITK CREBL2 TRPV2 HACL2 SELPLG CLNS1A
ANXA2R SMIM11 SUSD3 M6PR KTN1 SEC14L2 CDK4 TALDO1 UBR4 EIF2S3B TRAF3IP3 FLYWCH2 PCID2 EIF2S3 LPAR6 PIM1 SDHAF3 BANF1 VPS35 HPF1 AKR7L DDX19A EFCAB14 DBP PCMT1
ADTRP HDAC2 RBM6 METTL5 STT3A TRADD ESYT1 NME4 GOT2 SERINC3 LBH HSPA8 SLAMF6 LINS1 WRNIP1 FAM13A CDK2AP2 EXOSC5 MRPS31 OSGEP MPHOSPH6 THOC6 AARS1 GLG1 AHSA1
XRCC5 EGLN2 NCKAP1L ARMH1 AGAP2 TSPAN31 WDR74 GIMAP5 PPWD1 ALDH18A1 MED16 ATP1A1 DRC2 PYCR2 RBM14 CNN2 TMEM14C CENPK MRPL24 WDR6 SUGP1 GATD3 SHISAL2A GLRX SP110
ELP3 WDR18 BRD8 IL24 WBP1L STAT2 MPI PRKACB AKR7A2 LDLRAP1 DENR IL7R ECHDC1 GPR171 GRAMD1A DPY30 KLRC4-KLRK1 PTGER2 FGL2 PA2G4 TMEM14DP VIPR1 SAE1 PTPRC IRF3
GBP5 TIMM13 SETD3 NPTN PLEKHB1 AK5 SLC12A7 TMEM218 CCT8 PRMT2 SPACDR DMAC1 TRAPPC12 PIH1D1 NSMCE1 RASAL3 TOP2B TMEM250 ABCF2 KLRK1 SNX1 PDHA1 KCNAB2 SH2D3C PLPBP
PREB LIMS1 NASP ANKZF1 RGS14 EPRS1 CSTB SELL MAN2C1 DDX41 EXOSC1 GALT TWF2 LPXN ABCF2-H2BK1 MITD1 ING4 RPUSD3 CYBC1 RDH11 NDUFAF3 CASP6 HSPH1 UCP2 FLI1
MAN1C1 ARPC5 HSD17B4 FN3KRP SIGMAR1 VASP SIRPG CD55 MRPS6 GCSAM OCEL1 NNT UTP6 USO1 PSD4 NUDT2 ZC3H4 S100B SLC40A1 VKORC1 TMEM128 ATP6V0E1 RINL CCT5 ACTN1
DEXI DNLZ HADH PCED1B CDIP1 RMND5B UBASH3A SPOUT1 TBL3 GIMAP4 MARK2 MCM3 ITGA6 TNFSF10 GART NDUFA8 RALBP1 IMPDH2 DYNLL1 FHIT UNC45A RUVBL2 ABRACL COPS7B GAMT
CCDC97 GDI2 HDGFL2 STARD5 UBL7 NBR1 RPS17 VRK3 SAMM50 CNDP2 MARCKSL1 PTPRF GNPDA1 CITED4 SIRPB1 COG4 INTS8 SLC71A2 DACT1 CD27 BRD7 MRPS26 MTIF3 FARSA ANAPC7
SUCLG1 ACTL6A GLYR1 STYX PPID GIMAP1 SARS1 CDCA7L PSMA5 IRF2 HMOX2 EXOSC7 FCMR DENND2D TMEM14B RNF157 MFSD1 STMN1 NCAPD2 PDE6D NDFIP1 HDHD2 WASHC3 IARS2 GMPR2
GCN1 RBM14-RBM4 GIMAP7 EIF4E3 RETREG1 CTDP1 CLPTM1L TMEM141

Study: PMC4636226
